Compound: prednisolone
Species: Homo sapiens
Database: DrugCentral

Targets (10):
- GLUL (glutamate-ammonia ligase): pEC50 7.49; enzyme
- SERPINA6 (serpin family A member 6): pKi 7.51; secreted
- PGR (progesterone receptor): pIC50 5.68; nuclear hormone receptor
- AR (androgen receptor): pKi 5.6; nuclear hormone receptor
- ANXA1 (annexin A1): cytosolic other
- IL6 (interleukin 6): pIC50 8.38; cytokine
- ADAM17 (ADAM metallopeptidase domain 17): pIC50 7.83; unclassified
- NR3C1 (nuclear receptor subfamily 3 group C member 1): agonist; mechanism of action; pEC50 7.8; nuclear hormone receptor
- GPBAR1 (G protein-coupled bile acid receptor 1): pIC50 6.6; gpcr
- NR3C2 (nuclear receptor subfamily 3 group C member 2): pKi 9.54; nuclear hormone receptor
